regulation of mitochondrial depolarization
Homo sapiens, miEAA, miRPathDB GO Biological process mature

microRNAs (10):
hsa-miR-135a-5p hsa-miR-195-5p hsa-miR-196b-5p hsa-miR-200b-3p hsa-miR-200c-3p hsa-miR-205-5p hsa-miR-33b-5p hsa-miR-429 hsa-miR-433-5p hsa-miR-708-5p
